Organism: Caenorhabditis elegans
Source: WormEnrichr library RNAi Phenotypes WormBase 2018
Set type: genes associated with a phenotype

Genes (17):
acn-1, dmd-3, elt-1, homt-1, lin-29, lin-41, mab-23, mab-7, mab-9, nhr-25, pnk-4, pop-1, sma-9, smp-1, smp-2, Y48G8AL.15, Y65B4BL.6

Set: male tail morphology variant WBPhenotype:0000070
